Organism: Homo sapiens
Source: Enrichr library Rummagene signatures
Set type: gene sets mined from supplementary tables of open-access papers
Resource: https://rummagene.com/

Labelled down (29):
TGIF2, TMEM200A, FNDC3B, STRADB, FERMT2, LRRC47, RAP2A, VCAN, NEK2, HASPIN, SUV39H1, UBA6, NIBAN1, MARCKS, THBS1, E2F3, GINS3, CTDSP2, AXL, RFX7, CDK6, CCNF, ARL3, PANX2, USP12,
SLC44A2, CHD1, ITGA5, LAMC1

Gene set: PMC4503669-pone.0132767.s006.xlsx-miR-34 Down-Regulated genes-Unnamed 6
Study: PMC4503669
